PDXDC1 (Homo sapiens): relations recorded in curated interaction databases

PDXDC1 interacts with A4GNT (BioGRID) [PMID 26186194, 33961781]; ACTR3 (BioGRID) [PMID 34079125]; AGR2 (BioGRID) [PMID 30575818]; AP5B1 (BioGRID) [PMID 33961781]; APLNR (IntAct/BioGRID) [PMID 28514442, 33961781]; AQP3 (BioGRID) [PMID 33961781]; ARF1 (BioGRID) [PMID 35844135]; ARF3 (BioGRID) [PMID 35844135]; ARF4 (BioGRID) [PMID 35844135]; ARF5 (BioGRID) [PMID 35844135]; ARHGAP24 (BioGRID) [PMID 36168627]; ARL1 (BioGRID) [PMID 35844135]; ARL13B (IntAct/BioGRID) [PMID 26186194, 28514442]; ARL4D (BioGRID) [PMID 33961781]; ARL5A (BioGRID) [PMID 35844135]; ASB6 (BioGRID) [PMID 33961781]; ATP6V1H (BioGRID) [PMID 22863883]; AVPR2 (BioGRID) [PMID 33961781]; B3GAT1 (BioGRID) [PMID 33961781, 34079125]; BCAP29 (HPRD) [PMID 11591653]; BET1 (IntAct/BioGRID) [PMID 29568061]; C5AR2 (IntAct/BioGRID) [PMID 28514442, 33961781]; C9orf78 (BioGRID) [PMID 35241646]; CAV1 (BioGRID) [PMID 34079125]; CCDC6 (BioGRID) [PMID 35384245].
PDXDC1 interacts with CD244 (IntAct/BioGRID) [PMID 26186194, 28514442, 33961781]; CD70 (IntAct/BioGRID) [PMID 28514442, 33961781]; CD80 (BioGRID) [PMID 33961781]; CDC42 (BioGRID) [PMID 31871319]; CDH1 (BioGRID) [PMID 25468996]; CDK7 (BioGRID) [PMID 36042349]; CFTR (IntAct/BioGRID) [PMID 26618866, 36012204]; CHRM4 (IntAct/BioGRID) [PMID 28514442, 33961781]; CIAO2A (BioGRID) [PMID 33961781]; CLEC16A (BioGRID) [PMID 36538041]; CMKLR1 (BioGRID) [PMID 33961781]; CXADR (BioGRID) [PMID 34079125]; CXCR4 (BioGRID) [PMID 33961781]; DCTN3 (BioGRID) [PMID 33961781]; DDR1 (IntAct/BioGRID) [PMID 35384245]; DNAI2 (BioGRID) [PMID 33961781]; DPP4 (BioGRID) [PMID 34709727]; DST (BioGRID) [PMID 35831314]; DUSP22 (BioGRID) [PMID 28675297]; EBAG9 (BioGRID) [PMID 34079125]; EDNRB (IntAct/BioGRID) [PMID 28514442, 33961781]; EEF1AKMT3 (BioGRID) [PMID 33961781]; EFNB1 (BioGRID) [PMID 33961781]; EGFR (BioGRID) [PMID 24797263]; ELOVL5 (BioGRID) [PMID 34079125].
PDXDC1 interacts with EMD (BioGRID) [PMID 34079125]; EPHA2 (IntAct/BioGRID) [PMID 35384245]; EPHA5 (IntAct/BioGRID) [PMID 35384245]; EPHA7 (IntAct/BioGRID) [PMID 35384245]; ERGIC2 (BioGRID) [PMID 34079125]; FAM174A (IntAct/BioGRID) [PMID 28514442, 33961781]; FAS (IntAct/BioGRID) [PMID 26186194, 28514442]; FFAR1 (BioGRID) [PMID 33961781]; FGFR1 (IntAct/BioGRID) [PMID 35384245]; FGFR2 (IntAct/BioGRID) [PMID 35384245]; FGFR4 (IntAct/BioGRID) [PMID 35384245]; FPR1 (BioGRID) [PMID 33961781]; FPR2 (IntAct/BioGRID) [PMID 28514442, 33961781]; GALNT3 (BioGRID) [PMID 33961781]; GGH (BioGRID) [PMID 33961781]; GIPC1 (IntAct/BioGRID) [PMID 17353931]; GJA1 (BioGRID) [PMID 34079125]; GJD3 (BioGRID) [PMID 34079125]; GOLGA1 (BioGRID) [PMID 34079125]; GOLGA2 (BioGRID) [PMID 34079125]; GORASP1 (BioGRID) [PMID 34079125]; GPR150 (BioGRID) [PMID 33961781]; GPR17 (BioGRID) [PMID 33961781]; GPR182 (BioGRID) [PMID 33961781]; GPR45 (BioGRID) [PMID 33961781].
PDXDC1 interacts with GSTK1 (IntAct) [PMID 17353931]; GSTM3 (BioGRID) [PMID 33961781]; HS1BP3 (IntAct/BioGRID) [PMID 28514442, 33961781]; HSD3B7 (BioGRID) [PMID 34079125]; HTR2C (IntAct/BioGRID) [PMID 28514442, 33961781]; HTRA2 (BioGRID) [PMID 17266347]; IFITM1 (BioGRID) [PMID 34709727]; IFITM3 (BioGRID) [PMID 34709727]; INF2 (BioGRID) [PMID 33961781]; INPP5K (IntAct) [PMID 17353931]; KCTD14 (BioGRID) [PMID 33961781]; KIF14 (BioGRID) [PMID 31586073]; KLRC4 (BioGRID) [PMID 33961781]; KRAS (IntAct/BioGRID) [PMID 30194290, 30639242]; LAMP1 (IntAct/BioGRID) [PMID 29568061, 34079125]; LAMP2 (IntAct/BioGRID) [PMID 28514442, 33961781, 34079125]; LAMP3 (BioGRID) [PMID 34079125]; LAMTOR1 (BioGRID) [PMID 34079125]; LMBR1L (BioGRID) [PMID 31073040]; LPAR6 (IntAct/BioGRID) [PMID 26186194, 28514442, 33961781]; MAD2L1BP (BioGRID) [PMID 35831314]; MARCKS (BioGRID) [PMID 34079125]; MFSD4A (BioGRID) [PMID 33961781]; MIF4GD (BioGRID) [PMID 22939629]; MTNAP1 (BioGRID) [PMID 32877691].
PDXDC1 interacts with NFKBIB (BioGRID) [PMID 33961781]; NPAS1 (BioGRID) [PMID 33961781]; NPRL2 (BioGRID) [PMID 33961781]; NRAS (IntAct/BioGRID) [PMID 30194290, 30639242]; NSFL1C (BioGRID) [PMID 26344197]; NTRK1 (BioGRID) [PMID 25921289]; NTRK2 (IntAct/BioGRID) [PMID 35384245]; NTRK3 (IntAct/BioGRID) [PMID 35384245]; NUP155 (BioGRID) [PMID 34079125]; OCIAD1 (BioGRID) [PMID 33961781]; OCLN (BioGRID) [PMID 34079125]; OPRL1 (BioGRID) [PMID 33961781]; OTULINL (BioGRID) [PMID 31056421]; P2RY10 (BioGRID) [PMID 33961781]; PAWR (BioGRID) [PMID 35831314]; PCDHGA9 (BioGRID) [PMID 33961781]; PCM1 (BioGRID) [PMID 35384245]; PDE4D (BioGRID) [PMID 33961781]; PDGFRA (IntAct/BioGRID) [PMID 35384245]; PDGFRB (IntAct/BioGRID) [PMID 35384245]; PDXDC2P (BioGRID) [PMID 33961781]; PHB2 (IntAct/BioGRID) [PMID 17353931]; PHF6 (BioGRID) [PMID 35831314]; PHLDA3 (IntAct/BioGRID) [PMID 17353931]; PLBD1 (BioGRID) [PMID 33961781].
PDXDC1 interacts with PLEKHA4 (BioGRID) [PMID 31091453]; PLGRKT (IntAct) [PMID 29568061]; PPARD (BioGRID) [PMID 33961781]; PRPS2 (BioGRID) [PMID 33961781]; PSG11 (BioGRID) [PMID 33961781]; PTGIR (IntAct/BioGRID) [PMID 28514442, 33961781]; PTH1R (BioGRID) [PMID 33961781]; PTH2R (BioGRID) [PMID 33961781]; PTP4A3 (IntAct) [PMID 17353931]; PTRH2 (BioGRID) [PMID 29568061]; PXMP2 (BioGRID) [PMID 34079125]; QKI (BioGRID) [PMID 33961781]; RAB11A (BioGRID) [PMID 34079125, 37232246]; RAB25 (BioGRID) [PMID 37232246]; RAB2A (BioGRID) [PMID 34079125]; RAB35 (BioGRID) [PMID 34079125]; RAB3B (BioGRID) [PMID 34079125]; RAB4A (BioGRID) [PMID 34079125]; RAB5A (IntAct/BioGRID) [PMID 31980649, 34079125]; RAB7A (BioGRID) [PMID 34432599]; RAB9A (BioGRID) [PMID 34079125]; RABGGTA (BioGRID) [PMID 35831314]; RAC2 (BioGRID) [PMID 31871319]; RAC3 (BioGRID) [PMID 31871319]; RET (IntAct/BioGRID) [PMID 35384245].
PDXDC1 interacts with RFXANK (BioGRID) [PMID 33961781]; RHOA (BioGRID) [PMID 31871319]; RHOD (BioGRID) [PMID 31871319]; RHOF (BioGRID) [PMID 31871319]; RHOG (BioGRID) [PMID 31871319]; RND2 (BioGRID) [PMID 31871319]; RND3 (BioGRID) [PMID 31871319]; RNF2 (BioGRID) [PMID 24457600]; RPAIN (BioGRID) [PMID 33961781]; SAR1A (BioGRID) [PMID 35844135]; SAR1B (BioGRID) [PMID 35844135]; SLC15A1 (IntAct/BioGRID) [PMID 28514442]; SLC18A1 (IntAct/BioGRID) [PMID 28514442]; SLC18A2 (BioGRID) [PMID 33961781]; SLC22A6 (IntAct/BioGRID) [PMID 28514442, 33961781]; SLC2A1 (BioGRID) [PMID 33961781]; SLC2A12 (IntAct/BioGRID) [PMID 28514442, 33961781]; SLC2A9 (BioGRID) [PMID 33961781]; SLC39A9 (IntAct/BioGRID) [PMID 28514442, 33961781]; SLC5A6 (BioGRID) [PMID 33961781]; SLCO4C1 (BioGRID) [PMID 33961781]; SMAD4 (BioGRID) [PMID 31932471]; STIP1 (BioGRID) [PMID 33239621]; STX4 (BioGRID) [PMID 34079125]; STX6 (BioGRID) [PMID 34079125].
PDXDC1 interacts with STX7 (BioGRID) [PMID 34079125]; STYK1 (IntAct/BioGRID) [PMID 35384245]; TAX1BP1 (BioGRID) [PMID 33545068]; TFRC (BioGRID) [PMID 34709727]; TGOLN2 (IntAct/BioGRID) [PMID 29568061]; TMEM108 (IntAct/BioGRID) [PMID 28514442, 33961781]; TMEM17 (IntAct/BioGRID) [PMID 26638075]; TMEM184A (IntAct/BioGRID) [PMID 28514442]; TMEM216 (IntAct/BioGRID) [PMID 26638075]; TMEM9 (BioGRID) [PMID 33961781]; TMT1A (BioGRID) [PMID 34079125]; TRIM11 (BioGRID) [PMID 33961781]; TRIM25 (BioGRID) [PMID 29117863]; TRIM35 (BioGRID) [PMID 33961781]; TRIM67 (BioGRID) [PMID 36215168]; UBXN6 (BioGRID) [PMID 33961781]; USP32 (BioGRID) [PMID 33961781]; USP47 (BioGRID) [PMID 22863883]; VCP (BioGRID) [PMID 23383273]; VIRMA (BioGRID) [PMID 29507755]; VPS26B (BioGRID) [PMID 35831314]; WDR44 (BioGRID) [PMID 22863883]; WDR5 (BioGRID) [PMID 33022573]; ZBED10P (BioGRID) [PMID 33961781]; ZDHHC5 (IntAct) [PMID 31402609].
PDXDC1 interacts with ZFPL1 (BioGRID) [PMID 34079125]; ZRANB1 (BioGRID) [PMID 35944360].